mitochondrial respiratory chain complex I (GO:0005747)
Danio rerio, FishEnrichr library GO Cellular Component 2018

Set type: genes annotated to a Gene Ontology cellular component

Genes (24):
foxred1 ndufa10 ndufa11 ndufa12 ndufa2 ndufa7 ndufa8 ndufa9a ndufaf1 ndufb10 ndufb3 ndufb8 ndufb9 ndufs1 ndufs3 ndufs4 ndufs5 ndufs6 ndufs7 ndufs8a ndufs8b ndufv1 ndufv2 wdr93
